GREM2
Homo sapiens, miEAA, NPInter mature

microRNAs (7):
- hsa-miR-885-3p
- hsa-miR-4252
- hsa-miR-105-3p
- hsa-miR-513a-3p
- hsa-miR-18a-3p
- hsa-miR-136-3p
- hsa-miR-34b-3p
